Organism: Homo sapiens
Source: miEAA, NPInter precursor

microRNAs (1):
hsa-mir-216b

microRNA set: NONHSAG003753
